# Sandhoff disease

Organism: Rattus norvegicus
Source: Alliance of Genome Resources disease annotations
Evidence codes: IEA electronic annotation

A GM2 gangliosidosis that is characterized by an accumulation of GM2 gangliosides, particularly in neurons, and that has material basis in mutation in the beta subunit of hexosaminidase (HEXB) on chromosome 5q13.

Associated genes (1):
- Hexb (hexosaminidase subunit beta): implicated via orthology, IEA based on HEXB (Hsa), Hexb (Mmu)

Identifier: DOID:3323
Synonyms: adult Sandhoff disease; beta-hexosaminidase-beta-subunit deficiencies; beta Hexosaminidase beta Subunit Deficiency; gangliosidosis G(M2), type II; Gangliosidosis, GM2, type II (Sandhoff or variant 0); GM2 Gangliosidosis, Type 2
Parent terms: is a GM2 gangliosidosis
